Organism: Rattus norvegicus
Source: Gene Ontology annotations
Aspect: biological process
Evidence codes: ISO sequence orthology

Genes annotated directly (1):
- Snai2 (snail family transcriptional repressor 2): involved in, ISO

Genes annotated directly: acts upstream of or within, ISO (4):
- Cxcl6
- Ackr1
- Zfpm1 (zinc finger protein, multitype 1)
- Mpl (MPL proto-oncogene, thrombopoietin receptor)

Further genes annotated to more specific terms (115):
- AABR07035218.1
- Adam17 (ADAM metallopeptidase domain 17)
- Adcyap1 (adenylate cyclase activating polypeptide 1)
- Adipoq (adiponectin, C1Q and collagen domain containing)
- Adora2b (adenosine A2B receptor)
- Ager (advanced glycosylation end product-specific receptor)
- Aif1 (allograft inflammatory factor 1)
- Aire (autoimmune regulator)
- Alox15b (arachidonate 15-lipoxygenase, type B)
- Apod (apolipoprotein D)
- App (amyloid beta precursor protein)
- Arg2 (arginase 2)
- C1qtnf3 (C1q and TNF related 3)
- C5 (complement C5)
- Camp (cathelicidin antimicrobial peptide)
- Card9 (caspase recruitment domain family, member 9)
- Ccn1 (cellular communication network factor 1)
- Cd24 (CD24 molecule)
- Cd74 (CD74 molecule)
- Cd84 (CD84 molecule)
- Chia (chitinase, acidic)
- Clec7a (C-type lectin domain containing 7A)
- Csf1r (colony stimulating factor 1 receptor)
- Defb25 (defensin beta 25)
- Defb43 (defensin beta 43)
- Dhx35 (DEAH-box helicase 35)
- Egr1 (early growth response 1)
- Eif2ak2 (eukaryotic translation initiation factor 2-alpha kinase 2)
- Elane (elastase, neutrophil expressed)
- Epha2 (Eph receptor A2)
- Erbin (erbb2 interacting protein)
- F2rl1 (F2R like trypsin receptor 1)
- Ffar2 (free fatty acid receptor 2)
- Ffar3 (free fatty acid receptor 3)
- Foxp1 (forkhead box P1)
- Gstp1 (glutathione S-transferase pi 1)
- Havcr2 (hepatitis A virus cellular receptor 2)
- Hdac1 (histone deacetylase 1)
- Hmgb1 (high mobility group box 1)
- Hmgb1l1 (high mobility group box 1 like 1)
- Hmgb1l2 (high mobility group box 1 like 2)
- Hmgb1l3 (high mobility group box 1 like 3)
- Hmgb1l5 (high mobility group box 1 like 5)
- Ifng (interferon gamma)
- Il17a (interleukin 17A)
- Il17f (interleukin 17F)
- Il17ra (interleukin 17 receptor A)
- Il18 (interleukin 18)
- Il1b (interleukin 1 beta)
- Il1rl1 (interleukin 1 receptor-like 1)
- Il33 (interleukin 33)
- Il4 (interleukin 4)
- Il4r (interleukin 4 receptor)
- Il6 (interleukin 6)
- Il6r (interleukin 6 receptor)
- Il7 (interleukin 7)
- Kcnn4 (potassium calcium-activated channel subfamily N member 4)
- Klf4 (KLF transcription factor 4)
- Lbp (lipopolysaccharide binding protein)
- Lgals5 (galectin 5)
- Lilrb4 (leukocyte immunoglobulin like receptor B4)
- LOC108350839 (high mobility group protein B1-like)
- LOC134478941 (high mobility group protein B1-like)
- LOC134483981 (high mobility group protein B1-like)
- LOC134485624 (high mobility group protein B1-like)
- Lpl (lipoprotein lipase)
- Lrp1 (LDL receptor related protein 1)
- Map2k5 (mitogen activated protein kinase kinase 5)
- Mapk9 (mitogen-activated protein kinase 9)
- Mavs (mitochondrial antiviral signaling protein)
- Mcoln2 (mucolipin TRP cation channel 2)
- Mefv (MEFV innate immunity regulator, pyrin)
- Mif (macrophage migration inhibitory factor)
- Mir106a (microRNA 106a)
- Mir140 (microRNA 140)
- Mir146a (microRNA 146a)
- Mir17 (microRNA 17)
- Mir214 (microRNA 214)
- Mir26b (microRNA 26b)
- Mir34a (microRNA 34a)
- Mir92a1 (microRNA 92a-1)
- Mir92a2 (microRNA 92a-2)
- Mul1 (mitochondrial E3 ubiquitin protein ligase 1)
- Myd88 (MYD88, innate immune signal transduction adaptor)
- Nod2 (nucleotide-binding oligomerization domain containing 2)
- Nr1h4 (nuclear receptor subfamily 1, group H, member 4)
- Oas1a (2'-5' oligoadenylate synthetase 1A)
- Oas3 (2'-5'-oligoadenylate synthetase 3)
- P2ry2 (purinergic receptor P2Y2)
- Postn (periostin)
- Pycard (PYD and CARD domain containing)
- Ripk2 (receptor-interacting serine-threonine kinase 2)
- Selenok (selenoprotein K)
- Sigirr (single Ig and TIR domain containing)
- Sirpa (signal-regulatory protein alpha)
- Socs5 (suppressor of cytokine signaling 5)
- Suz12 (SUZ12 polycomb repressive complex 2 subunit)
- Syk (spleen associated tyrosine kinase)
- Tgfb1 (transforming growth factor, beta 1)
- Ticam1 (TIR domain containing adaptor molecule 1)
- Ticam2 (TIR domain containing adaptor molecule 2)
- Tirap (TIR domain containing adaptor protein)
- Tlr2 (toll-like receptor 2)
- Tlr3 (toll-like receptor 3)
- Tlr4 (toll-like receptor 4)
- Tlr7 (toll-like receptor 7)
- Tlr9 (toll-like receptor 9)
- Tnf (tumor necrosis factor)
- Tnfsf4 (TNF superfamily member 4)
- Trem2 (triggering receptor expressed on myeloid cells 2)
- Trim32 (tripartite motif-containing 32)
- Trpv4 (transient receptor potential cation channel, subfamily V, member 4)
- Tslp (thymic stromal lymphopoietin)
- Twist1 (twist family bHLH transcription factor 1)
- Wnt5a (Wnt family member 5A)

GO term: regulation of chemokine production
Any process that modulates the frequency, rate, or extent of chemokine production.
Identifier: GO:0032642
Parent terms: is a regulation of cytokine production
Regulates: regulates chemokine production
Child terms with annotated genes: regulation of fractalkine production (1); negative regulation of chemokine production (31); positive regulation of chemokine production (87); regulation of chemokine (C-X-C motif) ligand 9 production (1); regulation of monocyte chemotactic protein-1 production (26); regulation of macrophage inflammatory protein 1 alpha production (8); regulation of chemokine (C-C motif) ligand 4 production (1); regulation of chemokine (C-C motif) ligand 5 production (10); regulation of chemokine (C-C motif) ligand 1 production (1); regulation of IP-10 production (6); regulation of chemokine (C-C motif) ligand 20 production (1); regulation of chemokine (C-X-C motif) ligand 1 production (6); regulation of chemokine (C-X-C motif) ligand 2 production (22)
